Synaptic term: exocytic insertion of neurotransmitter receptor to postsynaptic membrane
Species: Homo sapiens
Database: SynGO
GO term: GO:0098967

Annotated genes (5):
- SACM1L (SAC1 like phosphatidylinositide phosphatase): PMID 32931550 (cultneuron, confocal, rnai, overexpression)
- SNAP23 (synaptosome associated protein 23): PMID 26839408 (cultneuron, confocal, patchclamp, rnai)
- SNAP47 (synaptosome associated protein 47): PMID 23395379 (intacttissue, cultneuron, confocal, patchclamp, rnai, overexpression)
- STX3 (syntaxin 3): PMID 23395379 (intacttissue, cultneuron, confocal, generic, patchclamp, generic, wb, generic, rnai, overexpression, antagonist, antibody); PMID 23395379 (intacttissue, cultneuron, confocal, patchclamp, rnai, overexpression); PMID 23395379 (intacttissue, cultneuron, patchclamp, rnai)
- STX4 (syntaxin 4): PMID 20434989 (cultneuron, em, confocal, generic, rnai, overexpression, antibody); PMID 20434989 (intacttissue, patchclamp, rnai, overexpression)
